Organism: Homo sapiens
Source: Harmonizome dataset DisGeNET Gene-Disease Associations
Set type: disease
Association: gene-disease associations curated from genetic association studies
Measurement: genetic association by data aggregation from genome-wide association and other genetic association studies

Genes (11):
- ACE (angiotensin I converting enzyme)
- AGT (angiotensinogen)
- EPO (erythropoietin)
- EPOR (erythropoietin receptor)
- FGF23 (fibroblast growth factor 23)
- GNAS (GNAS complex locus)
- HAMP (hepcidin antimicrobial peptide)
- PDC (phosducin)
- PTH (parathyroid hormone)
- QRSL1 (glutaminyl-tRNA amidotransferase subunit QRSL1)
- VDR (vitamin D receptor)

Gene list: Renal Anemia
Link: https://www.disgenet.org/browser/0/1/0/C1142276
